Transcription factor: ARID3B (AT-rich interaction domain 3B)
Species: Homo sapiens
Database: ChEA3 tissue library, all tissues
Content: genes co-expressed with the factor in samples of this tissue

Co-expressed genes (300):
POU5F1, LIN28A, ZSCAN10, TRIM71, VRTN, CLDN6, PHC1, SEPHS1, SLC7A3, LRRK1, DNMT3B, C13orf42, SALL2, PODXL, IGF2BP1, RBPMS2, ABHD12B, JARID2, CYP2S1, LIN28B, RCOR2, PHC1P1, CECR2, TENT5B, EPHA1,
ZFP42, PRDM14, RCC2, GPC4, HHLA1, LRRN1, IGF2BP3, FZD7, SEMA6A, TCF7L1, HES3, USP44, APELA, LARGE2, CD24, LOC102724560, AKIRIN1, TEAD2, FBN3, VASH2, CBX2, SMARCC1, L1TD1, SLC16A1, TERF1,
KDM2B, SMARCD1, NASP, MAD2L2, FIGNL2, CNMD, NANOG, CRIPTO, GLDC, FOXH1, CBS, ILF3, HNRNPA1, NR6A1, DPPA4, PFAS, FGFR1, SALL4, CHAF1A, PLCXD1, CDC25A, SPINDOC, ALPL, SINHCAF, PSIP1,
HIC2, PARP1, KIF26A, CLN8, ZNF589, SLC2A3, JADE1, TRIM28, NLGN4X, NLN, MDK, AASS, TET1, FOXD3, FRAS1, PHGDH, PLA2G3, MTA3, COL26A1, MSH2, GPR176, PAICS, RNF44, BEND4, TCOF1,
MYH10, PBX2, HMGB3, PIF1, SMO, GABRB3, FAM222B, SNRPN, BEND3, TRIM24, ZIC5, POLR3G, RPL39L, HNRNPD, HMGA1, MDN1, TDRP, CARHSP1, BUB1B, TCF3, LMNB1, STK26, TUBB, ZNF219, ARID3A,
SCGB3A2, CNN2, GATAD2A, IGLON5, XRCC5, FRAT2, MBTD1, IGDCC3, NANOGP8, CCNG1, ZNF48, GTPBP1, KDM1A, DCAF15, DNMT3A, F11R, N4BP3, MCM3, EXTL3, SOX13, TSSC2, CCNB1IP1, ZNF496, IGF2BP2, ZNF281,
VANGL2, KNOP1, NODAL, RP11-240B13.2, CTB-50L17.10, SFRP2, ANOS1, RASL11B, CARM1, CBL, RAC3, KLRG2, HSP90AB1, QPRT, UGP2, GJC1, ZIC3, G3BP2, NPM1, ARHGAP19, CENPV, PTBP1, LAPTM4B, USP28, PSAT1,
CHEK1, ANKRD18CP, CIB2, HIP1, IPO5, ZBTB39, NKX1-2, NIPSNAP1, PLEKHG4B, MCM5, AMER1, EHMT2, UNG, TACC3, NT5DC2, PELP1, KDM4A, TKT, CACHD1, SMARCA5, PCBP1, PRMT1, KHSRP, DBN1, SERBP1,
RPSA, CCNJL, GULP1, MYBL2, ADAMTS7, SMARCA4, G3BP1, STRN4, TUNAR, SFRP1, ADAMTS19, ADNP2, PGAM1, GINS1, ZNF398, TNFRSF8, FBXL19, LYPLA2, ACVR2B, SHPK, BCL9, YBX2, POU2F1, TICRR, ZCCHC3,
RRAS2, PPRC1, ZNF423, H3-3A, ARID1A, ZMYM3, PPP1CC, MED22, HNRNPM, RBPMS, PALM3, GRPR, PPM1B, NKAIN1, KLHDC7A, TEAD4, RAB15, MCM4, RND2, OAZ2, PROSER1, NUP205, ZNF134, KHDRBS1, NSD1,
PPAT, MIS18A, SBK1, ATXN3, SUPT16H, TRIML2, GFOD3P, FAM53C, SSBP3, HNRNPA0, PHF21B, KLHL23, SALL1, CENPH, KDM5B, PHF13, TGIF2, SFPQ, TYRO3, AEN, GAL, ZBTB12, ZIC2, PIM2, HCFC1,
TTLL12, NHLH1, EIF4EBP2, TONSL, LDHB, GLB1L3, ADGRL2, MRS2, HELLS, EP300, NLRP2, NACC1, NONO, CDT1, PRTG, HNRNPAB, TMEM97, PAWR, RAD54L, PCYT1B, ZNF738, ORC1, GLI2, CHEK2, ANKS6
